4cell Nsun7
Homo sapiens, Enrichr library Enrichr Users Contributed Lists 2020

Set type: gene lists contributed by users
Resource: https://maayanlab.cloud/Enrichr

Genes (1263):
AAAS, AAMDC, AARSD1, ABCG4, ABHD18, ACADL, ACADM, ACP5, ACTB, ACTN2, ADCY2, ADH7, ADRM1, ADTRP, AEN, AFMID, AFP, AGO4, AGPAT2, AK2, AKAP12, ALKBH1, AMER1, AMMECR1L, AMOTL2,
ANAPC10, ANAPC5, ANKRD22, ANKRD37, ANP32A, ANP32B, ANP32CP, AP1M2, AP1S1, AP2M1, AP4B1, AP4S1, APLP2, APOC1, APRT, AQP11, AQP3, ARG2, ARHGAP18, ARHGDIG, ARHGEF16, ARHGEF26, ARID4A, ARID4B, ARID5A,
ARIH2, ARL1, ARL4A, ARL6IP1, ARRDC3, ARSK, ASAH1, ASAP1, ASF1B, ATAD2, ATF6, ATF7IP2, ATG10, ATG16L2, ATG7, ATP6V0A1, ATPAF2, AURKA, AURKB, B3GNT8, B4GALNT1, BAD, BAMBI, BANF1, BAX,
BAZ1A, BBX, BCAS3, BCAT1, BCL2L11, BCL2L14, BCL7A, BCLAF3, BECN2, BEX4, BHMT2, BICC1, BIN3, BLOC1S1, BNIP3L, BOLA1, BRDT, BRI3BP, BRWD1, BTF3, BUD23, C1QBP, C2, C2CD2L, C8orf44-SGK3,
CAD, CALCOCO2, CALM1, CALML4, CAPRIN2, CARD14, CARHSP1, CARS2, CASP6, CASTOR1, CCDC124, CCDC163, CCDC60, CCDC93, CCN2, CCNB2, CCNDBP1, CCNYL1, CCNYL2, CCNYL3, CCSER1, CCT2, CCT5, CCT6B, CCT7,
CD164, CD247, CD2AP, CD63, CD81, CD84, CD9, CDC25A, CDC25B, CDC42EP4, CDC42SE2, CDC5L, CDH1, CDIPT, CDKN1A, CDKN2AIP, CDYL2, CEACAM1, CEACAM5, CEACAM6, CEACAM7, CEBPA, CEBPG, CEBPZOS, CECR2,
CENPF, CENPX, CEP55, CEP57, CEP85, CERS2, CFAP52, CHADL, CHCHD1, CHCHD5, CHEK2, CHML, CHPT1, CHRM3, CHUK, CIAO2B, CIART, CITED1, CKB, CLCNKA, CLCNKB, CLDN4, CLDN7, CLIC4, CLN3,
CNBP, CNDP2, CNNM2, CNOT7, CNOT8, COLGALT2, COMMD7, COPE, COPS6, COQ10B, COQ7, COX17, COX6C, COX7A2L, COX7B2, COX7C, COXFA4L2, CPD, CPEB4, CPTP, CPXCR1, CRABP2, CREB1, CRK, CRLS1,
CRNKL1, CRYGS, CSRP1, CST7, CSTB, CTAGE1, CTAGE15, CTAGE4, CTAGE6, CTAGE8, CTAGE9, CTHRC1, CTNNBIP1, CTRL, CTSA, CTSD, CTSZ, CUL4B, CUL5, CUX2, CWC22, CWC27, CXADR, CYB5R3, CYBA,
CYC1, CYP2S1, CYSTM1, CYTH2, DAAM1, DAB2, DAPK1, DAPK3, DCAF4, DCAF4L1, DCAF4L2, DCBLD1, DCTD, DCTN6, DDIT3, DDT, DDTL, DDX21, DDX3Y, DDX4, DDX47, DDX49, DERL3, DESI2, DFFB,
DHX16, DHX9, DIDO1, DLL3, DMAP1, DMGDH, DNAAF1, DNAJA1, DNAJB6, DNAJB9, DNAJC12, DNAJC15, DNAJC19, DNAJC2, DNMT3B, DNMT3L, DNPH1, DPH1, DPH3, DPH3P1, DPPA2, DR1, DSCC1, DST, DTD1,
DTYMK, DUSP12, DUSP19, DUSP6, DUT, DYNAP, DYNLL2, EAF1, ECD, ECHDC2, ECHDC3, EEF1A1, EEF1A1P5, EEF1AKMT1, EEF1B2, EEF1D, EEF1G, EEF2, EFHD1, EFNA1, EIF2B3, EIF3D, EIF3E, EIF3G, EIF4B,
EIF5A, EIF5AL1, ELMOD2, ELOC, ELOVL6, EMC1, EMP3, ENDOG, ENTPD3, EPAS1, EPHX2, EPM2AIP1, ERCC4, ERG28, ESRP2, ESRRB, EXOC6, EXOSC4, EXOSC5, EXOSC7, F11R, FABP5, FABP5P3, FAM107B, FAM135A,
FAM151A, FAM162A, FAM234A, FAM76A, FANCI, FAR1, FASTKD2, FASTKD3, FBL, FBLIM1, FBP2, FBXL12, FBXL20, FBXO15, FBXO16, FBXO6, FDPS, FEM1C, FEZ1, FGF7, FGFR2, FKBP10, FKBP5, FKBP6, FKBP8,
FLNB, FLVCR2, FMC1, FMC1-LUC7L2, FOLR1, FOXA1, FOXJ3, FOXR1, FRMPD1, FRRS1, FSD1, FSTL3, FUNDC1, FXR1, FXYD4, FYN, FYTTD1, FZD3, G2E3, GAA, GAB1, GABARAP, GABARAPL2, GABPB1, GADD45A,
GADD45B, GALK1, GART, GATA6, GCA, GCH1, GCLC, GCM1, GEMIN2, GEMIN5, GGPS1, GINS1, GINS2, GJA3, GLCE, GLDC, GLS2, GLUL, GNPTAB, GPD2, GPN3, GPR137B, GPR155, GPR161, GPR50,
GPRC5A, GPS2, GPX3, GPX4, GRIN1, GRN, GSR, GSTM1, GSTM5, GTF2B, GTF2H3, GTPBP8, H2AJ, H2AX, HAND1, HASPIN, HAVCR1, HAX1, HCRT, HDGF, HERC4, HES1, HES6, HIPK3, HK1,
HMCES, HMGA2, HMGB3, HMGN3, HMGN5, HNRNPA3, HNRNPC, HNRNPCL1, HNRNPCL2, HNRNPCL4, HNRNPLL, HOMER2, HOPX, HOXD9, HSD17B1, HSD17B14, HSD17B6, HSD17B7, HSP90AB1, HSP90AB3P, HSPBAP1, HSPBP1, HSPH1, HYPK, ICAM4,
ID3, IDH3B, IER5, IMPACT, IMPDH2, ING1, INHA, INO80D, INSIG1, INTS6L, IPO4, IRS2, IST1, ISY1, ISY1-RAB43, ISYNA1, ITGA1, ITGA3, ITGB7, JAM3, JARID2, JPT2, JTB, KAT14, KDELR3,
KDM2B, KDM5D, KIF16B, KIF20A, KIF23, KIF27, KIT, KLF2, KLF5, KLHL10, KLHL6, KNG1, KNSTRN, KPTN, KXD1, KYAT3, L3MBTL3, LACTB2, LAMP2, LARP1B, LARP4, LBR, LDB1, LETMD1, LGALS1,
LGALS8, LGALS9, LGALS9B, LGALS9C, LHFPL5, LIAS, LIMCH1, LITAF, LMBRD1, LONP2, LPAR1, LRPAP1, LRR1, LRRC58, LSG1, LSM12, LSM3, LSM4, LSM5, LY96, MACROD1, MACROD2, MAEL, MAGED1, MAJIN,
MAOA, MAP1B, MAP1LC3A, MAP1S, MAP2K1, MAP2K6, MAP7, MAP7D1, MAPK14, MAPKAPK3, MARK1, MBOAT1, MCM6, MCM9, MCRIP2, MCRS1, MCTS2, ME2, MED7, METAP1D, METTL25, METTL5, MFN1, MGAT2, MGST1,
MIA2, MICALL1, MICOS13, MICU1, MINDY1, MINDY3, MISP3, MKRN1, MKRN4P, MLF1, MLF2, MLLT11, MLX, MPC2, MREG, MRI1, MRPL11, MRPL12, MRPL15, MRPL21, MRPL22, MRPL24, MRPL33, MRPL35, MRPL36,
MRPL42, MRPL45, MRPL47, MRPL48, MRPL53, MRPL55, MRPL57, MRPL58, MRPS18A, MRPS18B, MRPS18C, MRPS24, MRPS28, MRPS31, MRPS6, MSC, MTA3, MTCH2, MTPN, MTRES1, MTREX, MTUS1, MTX1, MYADM, MYBBP1A,
MYCBP, MYG1, MYO1B, MYO9A, NAALAD2, NACA, NANOG, NANOGP1, NANOGP8, NANP, NANS, NAV1, NCAPG, NCOA2, NDRG2, NDUFAB1, NDUFB10, NDUFB7, NDUFB8, NDUFS1, NDUFS3, NDUFS5, NDUFS6, NDUFS7, NDUFS8,
NDUFV3, NEDD4L, NEMP2, NETO2, NFAT5, NFE2, NFE2L2, NFU1, NFYC, NHP2, NIF3L1, NIN, NLN, NME1, NME1-NME2, NME2, NME2P1, NME4, NME5, NMT2, NPAT, NPC2, NPSR1, NR1D1, NR1H3,
NRG2, NRN1, NSMCE4A, NT5C, NT5C3B, NUBP1, NUDCD2, NUDT21, NUDT4, NUP85, NUP88, NUTF2, NXF2, NXF2B, OAT, OAZ2, ODC1, OLA1, ORAI1, ORC1, ORMDL1, ORMDL2, OSER1, OST4, OSTM1,
OTUD3, OVCA2, OVOL1, P4HA2, PABPC1, PABPC3, PABPC4, PADI6, PAFAH1B3, PAICS, PAPOLA, PARG, PARP1, PARP8, PAX6, PBK, PCBP1, PCCB, PCMT1, PCNA, PCSK6, PCYT2, PDCD6, PDF, PDGFRL,
PDIA4, PDIA5, PDP2, PECAM1, PELP1, PEMT, PERP, PFDN1, PFDN2, PFDN5, PFDN6, PFN1, PGAP2, PGLYRP1, PGM1, PGRMC1, PHGDH, PHLDA3, PHOX2A, PHYH, PIAS1, PIGB, PIGF, PIGN, PIGX,
PKD1L3, PKIG, PKM, PLA2G10, PLA2G4E, PLA2G7, PLBD1, PLCD3, PLD3, PLET1, PLIN3, PLPP5, PMM2, PMS2, PNLIP, PNLIPRP2, PNMA5, POLD1, POLR2E, POLR2K, POLR2L, POP5, POU5F1, POU5F1B, PPFIBP2,
PPIA, PPIL3, PPM1D, PPM1K, PPM1L, PPP1R14A, PPP1R14B, PPP1R15A, PPP2R2B, PPT2, PRDM10, PRDM14, PRDX3, PRDX4, PRELID1, PRELID2, PREP, PREX2, PRKAA2, PRLR, PRP4K, PRPF38A, PRPF8, PRR13, PRR14L,
PRTN3, PSAP, PSG1, PSG3, PSG4, PSG6, PSG7, PSG8, PSG9, PSMA2, PSMA6, PSMA7, PSMB10, PSMB3, PSMB6, PSMC4, PSMC5, PSMD4, PSME2, PSMG1, PSRC1, PTBP1, PTGES3, PTGES3L-AARSD1, PTGIS,
PTGR1, PTMA, PTPN13, PTPN21, PTPN22, PTRH2, PUM2, PWWP3B, PXMP2, QPCTL, RAB14, RAB3IL1, RAB43, RAB8B, RABAC1, RABGGTA, RACK1, RAMP2, RAN, RANBP1, RANGRF, RAP1A, RARB, RBM17, RBM3,
RBM47, RBMS2, RBMX, RBMXL2, RBP7, RBPMS, RBPMS2, RCC2, REEP1, RERG, RFC4, RFFL, RFLNB, RFPL4B, RFTN2, RGCC, RGS11, RGS2, RIC3, RILPL2, RLIM, RMND5B, RNASEH2B, RNASEH2C, RNASEK,
RND3, RNF167, RNF38, RNF5, RNF7, RNFT1, RNPEP, ROBO1, ROGDI, ROMO1, ROS1, RPAIN, RPL10A, RPL12, RPL13, RPL13A, RPL14, RPL15, RPL17, RPL18, RPL18A, RPL19, RPL21, RPL22, RPL23,
RPL23A, RPL24, RPL27, RPL27A, RPL28, RPL29, RPL3, RPL30, RPL31, RPL32, RPL35A, RPL36, RPL36A, RPL37, RPL37A, RPL37AP8, RPL38, RPL4, RPL5, RPL6, RPL7, RPL7A, RPL8, RPL9, RPLP2,
RPP21, RPPH1, RPS10, RPS11, RPS13, RPS14, RPS15A, RPS16, RPS17, RPS18, RPS19, RPS2, RPS20, RPS23, RPS25, RPS26, RPS26P11, RPS27A, RPS27L, RPS28, RPS29, RPS3, RPS5, RPS6, RPS6KA3,
RPS7, RPS9, RPSA, RPSA2, RRAGD, RRAS2, RREB1, RRM2, RSPRY1, RSRP1, RTN3, RUMY1, RUMY2, RUMY3, RUMY4, RUVBL2, RWDD1, S100A3, SACM1L, SALL1, SAP30, SAR1B, SARNP, SATB1, SATB2,
SCAF1, SCAMP1, SCAMP4, SDC2, SEC23IP, SEC61A2, SELENOH, SEM1, SEMA3C, SENP7, SERPINE2, SERPINI1, SET, SETSIP, SF3A3, SF3B3, SF3B4, SFI1, SFMBT2, SFN, SFPQ, SGCE, SGF29, SGK3, SGMS1,
SGPP1, SHISAL2A, SHLD3, SHOC1, SHOC2, SIMC1, SKA1, SKA2, SLC10A6, SLC12A2, SLC12A4, SLC13A2, SLC23A2, SLC25A14, SLC25A31, SLC25A33, SLC25A5, SLC26A6, SLC29A1, SLC30A1, SLC31A1, SLC35A3, SLC35E3, SLC35E4, SLC35F2,
SLC35G1, SLC38A4, SLC39A2, SLC39A9, SLC43A3, SLC44A2, SLC46A1, SLC5A6, SLC66A2, SLC6A8, SLC71A2, SLC7A6, SMARCA4, SMARCAD1, SMARCC2, SMARCE1, SMDT1, SMPDL3A, SMYD2, SMYD5, SNAPC1, SNAPC5, SNHG20, SNRK, SNRNP200,
SNRNP25, SNRNP27, SNRPA, SNRPF, SNRPN, SNURF, SNX1, SNX14, SNX16, SNX3, SNX5, SOAT2, SOCS3, SORD, SOX15, SOX21, SP110, SP3, SPAG7, SPARC, SPC25, SPIC, SPINK2, SPNS1, SPTBN2,
SRA1, SRP9, SRPRB, SRSF10, SRSF2, SRSF5, SRSF9, SSNA1, SSR4, SSU72, ST3GAL4, STAMBP, STIL, STIP1, STK24, STMN1, STOML2, STOX1, STRADA, STRN3, SUCLG2, SUGT1, SUMO2, SUMO3, SUN1,
SURF2, SYCN, SYCP3, SYDE2, SYNGR1, TAF1A, TAF6, TANK, TAOK1, TARBP2, TARDBP, TBC1D23, TBPL1, TBX20, TBX3, TCF15, TCP11L2, TDRP, TEAD4, TECPR2, TEFM, TENT2, TESC, TET1, TEX15,
TEX264, TEX9, TGOLN2, TGS1, THAP4, THBS1, THOC7, TIMM13, TIMM17A, TIMM23, TIMM23B, TIMM50, TIMM8B, TINF2, TIPE2, TJP1, TJP2, TK1, TKT, TKTL1, TLCD1, TLE4, TMA7, TMA7B, TMED1,
TMEM106A, TMEM132C, TMEM144, TMEM14B, TMEM14C, TMEM14DP, TMEM14EP, TMEM165, TMEM184C, TMEM223, TMEM229B, TMEM248, TMEM267, TMEM37, TMEM38A, TMEM38B, TMEM50B, TMEM62, TMIGD1, TMPRSS11E, TMX1, TNFRSF17, TNNI3, TNRC18, TOLLIP,
TOMM22, TOMM5, TOMM6, TOMM7, TOR1AIP2, TPD52, TPD52L1, TPI1, TPM4, TPO, TPRKB, TPT1, TPT1P8, TRA2B, TRAK2, TRIAP1, TRIB1, TRIM28, TRIM39, TRIM43, TRIM43B, TRIM49, TRIM49B, TRIM49C, TRIM49D1,
TRIM49D2, TRIM51, TRIM51G, TRIM64, TRIM64B, TRIM64C, TRIM7, TRIM75, TRIM77, TRIP13, TRMT10C, TRMT112, TRMT1L, TRNAU1AP, TSPAN1, TSPAN6, TSPO, TSR1, TTPA, TUBA1A, TXNDC16, TYMS, UBAP2, UBE2C, UBE2E1,
UBE2E3, UBE2U, UBXN1, UBXN2A, UBXN6, UBXN8, UFC1, UGCG, UGGT1, UHMK1, UHRF2, UNC119B, UNKL, UQCC3, UQCR10, UQCRB, USP48, USP9Y, USPL1, UTF1, UTP15, UTY, VAMP8, VDAC2, VPREB3,
VPS35L, VPS41, VPS72, VRK2, VRK3, WASHC3, WDR12, WDR18, WDR36, WDR44, WDR45, WDR64, WDR72, WDR83OS, WIPF1, WTAP, XPA, XPO5, XPOT, YBX3, YPEL2, YWHAE, ZAP70, ZBED5, ZC3H12C,
ZCCHC9, ZFP42, ZFP62, ZFP64, ZFYVE21, ZHX1, ZKSCAN3, ZKSCAN4, ZMAT5, ZMIZ1, ZMPSTE24, ZRANB1, ZSWIM2
